# Meckel syndrome

Organism: Drosophila melanogaster
Source: Alliance of Genome Resources disease annotations
Evidence codes: IEA electronic annotation

A ciliopathy that is characterized by renal cystic dysplasia, occipital encephalocele, polydactyly (post axial), hepatic developmental defects, and pulmonary hypoplasia.

Associated genes (6):
- B9d1 (B9d1): implicated via orthology, IEA based on B9d1 (Mmu)
- bug (bunker gear): implicated via orthology, IEA based on Txndc15 (Mmu)
- Cc2d2a (Coiled-coil and C2 domain containing 2A): implicated via orthology, IEA based on Cc2d2a (Mmu)
- CG14020 (uncharacterized protein): implicated via orthology, IEA based on tmem-231 (Cel)
- CG15923 (uncharacterized protein): implicated via orthology, IEA based on Tmem67 (Mmu), mks-3 (Cel)
- Mks1 (Meckel syndrome, type 1): implicated via orthology, IEA based on Mks1 (Mmu), mks-1 (Cel)

Further genes annotated to more specific terms (5):
B9d2, Cep290, CG11760, neb, TMEM216

Identifier: DOID:0050778
Synonyms: Meckel Gruber syndrome; MKS
Parent terms: is a ciliopathy
Child terms with annotated genes: Meckel syndrome 9 (1); Meckel syndrome 10 (1); Meckel syndrome 11 (1); Meckel syndrome 12 (1); Meckel syndrome 1 (1); Meckel syndrome 2 (2); Meckel syndrome 3 (1); Meckel syndrome 4 (1); Meckel syndrome 6 (1); Meckel syndrome 14 (1)
